Organism: Homo sapiens
Source: TFLink, small- and large-scale evidence (part 2 of 3)

Targets, continued:
SH3BP1, RNF135, CHCHD7, PIF1, ACAA1, TLR5, OTOA, MRPS30, GLRX, ST14, PGAP2, TPGS1, THOC6, SEPTIN8, ATP2A2, STAP2, STMN1, MYEOV, TSLIG3A, ZNF415, SLC12A4, POLR2A, FRAT1, MSH5, FRMD5,
PSMA5, ABCA4, COG8, UBXN2B, LOC730098, ERCC6L2, SLC24A4, SDF2, KRTAP23-1, RDX, CD3D, CIMIP2C, ALDH1A1, SPPL2B, FAAP100, NCR1, TNFSF13, EIF2D, VOPP1, ASCC3, C6orf89, HBP1, H2BC17, SSR4, CDH11,
SF3A1, CCDC126, BLCAP, SCRN2, CCDC125, CEP152, ACP6, CTSV, PBK, CTDP1, OGFOD1, ZNF618, SAAL1, PITPNM3, PSMB6, FHL3, NPR3, OXLD1, WDR37, VPS51, ROCK1, NSMCE4A, CHD6, CHRAC1, CATSPERB,
MYOM2, SDC1, KDELR2, ST3GAL3, TMEM247, RORA, CYSTM1, SYT17, TAF4, ZBTB12, ALOX12B, OTX1, LPAR6, GCA, ZNF576, NOL11, PDCD6IP, REV3L, CIAPIN1, UBN2, HERC3, AKR1D1, SRP14, MTERF3, USF3,
HSPB2, FMOD, RPS9, RAB5A, RPL14, WRNIP1, ABCC12, ITGB3BP, RPL35, CEP112, SEMA4G, SCAF4, SELENOO, GOLGA8A, CA13, ZNF670-ZNF695, B3GAT3, SYMPK, AGO2, DALRD3, ATP6V1B1, MED1, OR52B6, SPAG16, GORAB,
SLC7A8, RCAN3, INCENP, IL34, C1QL1, LOX, SECTM1, CENPE, ALKBH5, NUP42, EFEMP2, PFN1, IGSF11, OCM, DHODH, SNX8, CAMK2A, TUBD1, ITK, SPRED2, CFAP276, PRADC1, GINS3, ABRAXAS1, GAD2,
ZBED8, HSPB8, COPE, SNRPE, ICMT, TRAF5, SMG1, CABIN1, TP53BP2, MRPL16, ENO3, ARID5A, RSKR, BUB3, TMPRSS6, FOLR3, ATP6AP1, DUSP6, SH3BP5L, REC114, DOK7, S100PBP, FUT8, NANOS3, FBXL7,
SIAH1, MAPK8IP2, INPP5F, FAM53A, SMARCD3, KLHL28, EED, DPYD, CDK2AP1, PPM1H, GLB1L, SNF8, ENOX1, ANXA2, DNAJB12, VRTN, SLC39A5, PET117, TMEM80, ENOPH1, MT-ND2, EGR4, CCR8, ZW10, CKMT2,
RPL3, REX1BD, PTPRA, NUDT19, ACAA2, ALG11, MARK2, FZR1, ADSL, PPM1M, RNF26, ZNF682, PCK2, EXD2, ST7L, CARD14, SWT1, C21orf91, TMEM138, CMIP, SPN, TM7SF2, PLPBP, ZCCHC24, UTP6,
DRC1, PXMP2, MTX3, NDUFAF4, CLDN5, SAR1A, CHM, CCER1, INSYN2B, DUOX2, DDX59, EMC8, KTI12, TRIM35, EEA1, LNX2, SCMH1, KIF25, FAM3C, IRX2, MID2, CPSF4, INTS14, FAXDC2, LPIN1,
PFDN4, USP14, IRF2BP2, RTL10, SLC38A6, CRYAB, UBAP1, MAPK14, DENND5A, LHFPL7, ZNF202, NUDT3, STARD7, TMEM243, DNAJC14, HIGD2A, MBD3, CD200, OLR1, SLC35E2A, ZNF862, DHFR2, URI1, MACO1, RAB8A,
MAPK1, MKKS, DCAF11, TXLNA, MYCBPAP, FNBP1, FN1, GTF3C2, SNX12, DVL3, SEC14L5, CYTH3, DDX19A, FBN3, CCDC91, RAD51AP1, TARDBP, PLCD1, MEIOSIN, ELOVL7, NFXL1, SMAD2, ID3, KCTD20, LAMTOR4,
UBE2QL1, TIMP3, GDAP1, ENTPD6, NODAL, C5AR1, PTEN, IGLV6-57, CCT2, MYO1D, LONRF2, KHDRBS1, STIMATE, RAB11FIP2, HGS, OR2V2, THRAP3, MYL2, REV1, PC, DDIAS, SETD4, C14orf132, LAP3, TPD52L2,
TRPM6, TTC8, PDE8A, IPO5, KCNT1, FLCN, GGA2, ZNF860, FMN1, MTHFS, COQ8B, GSK3B, INTS9, PHACTR3, RBM15B, MEN1, BCAP31, NRG4, HSD17B12, RAF1, ZNF12, G6PD, MPHOSPH10, FOXRED2, LRP5L,
DCK, IFNGR2, DPM3, WIZ, ADGRF3, TXNL1, TCHP, PA2G4, GNB1L, POFUT2, AKAP9, ZMYM1, SELENOK, LNPK, GTF3C6, ASB1, LIMCH1, VPS4A, TMEM132C, CTNNA2, DUSP5, PHF1, STX1A, PDCL3, TBC1D30,
RPL17-C18orf32, RAB5IF, ANKS6, MRPS6, TNRC18, FER, VAV3, VAPA, SLC7A1, LYST, LZTR1, MAPK8IP3, DENND3, PLD2, FBL, SPNS1, SBF1, RHOC, CCDC97, RAB10, IP6K3, CHN2, TRIB3, ANKRD29, CD24,
PRDX4, BBS9, SAV1, CCDC78, FUNDC2, NOP2, AXDND1, NATD1, PALM, ABLIM1, ARMCX3, XXYLT1, AKR1B15, ENY2, GDPD5, SLC30A7, MEAK7, HPS5, FAM193B, CBR1, WFDC3, TTLL4, CFAP144, NDUFA8, MYO15B,
KRT23, NOL4, GPATCH2L, SEPHS2, FBXO10, INTS12, RUNX1T1, WDR81, ZNF354A, FRMD4A, ZNF846, SUN1, POU6F1, MED29, PSTK, UCKL1, HK3, CFAP99, NMNAT2, CHD8, GINS1, SASH1, PSMC3, ADGRV1, H2BC5,
PLB1, CLDN1, ABHD17C, KIAA1614, ACTR2, ZBTB6, RICTOR, HARS2, PPM1G, GIT1, KRTAP9-4, CRYBG3, TMOD1, TRIP4, E2F8, ALOXE3, CTU2, PARD6B, IGHMBP2, APBB2, RPF2, ACSF3, GHDC, COQ8A, KRT8,
CRACDL, DDX28, GLB1, FUCA1, CLPP, CEP95, MIX23, TANGO6, MRPS21, TYROBP, CDCA7L, PARP1, TJP3, CORO7, NHLRC3, SLC33A2, MRTFA, DCAF12, INO80D, CNOT6L, CRACR2B, TTC9C, UBP1, TMEM200A, NIFK,
LY6H, FERMT1, GRAMD1B, PLAC8, UCN2, SCGB1A1, CYB561, FKBP15, SUPV3L1, SDCBP2, HSP90AB1, SCAMP3, FCHO1, KCNC3, ZMYM4, CIT, HIF3A, INPP5B, RNF130, HS3ST3B1, TUBA1C, FAM204A, CLEC4D, C1orf141, BRI3,
GIT2, SAMD12, ARID4B, TRIM65, POLR2C, MUSTN1, SSNA1, CFTR, SMOC1, SEPTIN7, ULK1, PRELID1, PPCDC, ACAP2, TAMM41, EP400P1, SPC25, NIPAL3, APBB3, ZNF524, PYCR2, ABI1, TUBB, TMEM209, DUSP7,
RUMY1, DRD5, LRRC47, XRCC6, TANK, SLC4A2, OCIAD1, TET1, ZNF227, MAP2K1, PSMG1, ITPR1, SCO2, AP1AR, SCNN1B, SFI1, ZNF280B, BCAS1, NOD2, CERS1, SMIM14, TENT4A, SYNC, CTCF, RPUSD1,
DENND1A, CAPZA2, FOXJ2, CAPN7, RPS3A, ABCD4, MGA, ATIC, PPP4R3B, PIAS2, HSD3B7, RHEBL1, RNF4, RNF149, ADAD2, PSMC6, GRAMD1A, IER2, DNAJC10, G3BP1, GID4, EIF1AY, RPS29, SP4, GPS2,
PTGES2, MET, TMX1, OR6J1, SP6, SRSF10, ZSCAN22, GALNT9, ZCCHC14, MAPK15, ASCC1, DAB1, ABCC10, RAD1, COA7, KRT17, SEC24D, TMEM192, RBM48, PIWIL4, RASGRP1, TYW1B, PARP2, PAICS, TRABD2A,
SUGCT, FASN, ATF5, RASA1, SDAD1, ADA2, ZNF480, NCAPD3, SART3, DMKN, DRC10, SPSB1, ZNF800, SLC26A2, IGLV3-12, SAP30L, NT5C3A, PKIG, CARD8, ZNF174, FKBP1B, DUSP23, SLC67A2, TRIM16L, PAIP2B,
BMF, MIER3, ARHGEF18, TMEM150A, ZHX3, MCRIP2, GPR157, LOC440313, CSF1R, RRP9, CREM, NECTIN2, ATOX1, NPRL3, YES1, GALE, SGSM3, WIPF2, CEP164, PRMT9, CCDC106, SLC25A6, CEP41, CEP44, TRIM50,
COA4, KLHL36, PDZD8, PLBD2, HEATR6, MPHOSPH8, IDI1, SYNGR4, ZNF133, PYCR3, PGBD5, NFKBID, REEP1, NR4A3, PLEC, LSP1, PLPP7, LTV1, ZNF408, ABCB9, UROD, BCL2L14, ANKK1, SYT2, ZCWPW1,
NKIRAS1, MBTD1, HDAC7, GFAP, SESN2, WDR25, SLC37A1, VPS36, CHI3L1, SIPA1L3, SLC5A7, ARPC1A, ZNF865, VCF1, ARL10, BCAM, MTF1, FBXO44, DLAT, CFAP57, PIGV, COX20, MTRFR, AKAP8, MTUS1,
HMBOX1, PAAT, SYNJ2, CCL15-CCL14, CDC37L1, IGSF9, ECE2, KRTAP9-1, RFXANK, DDX5, FSCN3, ISOC2, ESR2, PPP1R27, INCA1, MATCAP2, HSPB6, PDXK, PRR3, STAU2, SMIM13, ZNF391, EBNA1BP2, KMT2C, CRB3,
HOOK2, ZMPSTE24, RNF31, FAM234B, FN3KRP, IFT54, SLC43A2, PCNP, SPRY4, DKC1, GDF1, RFXAP, PRKRIP1, TPM4, BRD2, BMS1, PDE2A, PRDX5, CEACAM16, PTGFRN, CLASRP, ENPP4, EVX1, ARHGAP26, UQCRC2,
COL19A1, STIM1, ZNF48, MKNK1, UBE2E1, NCK2, TRA2A, SLC67A1, NOP9, KCNAB2, POLD2, TMEM260, DBP, ZNF101, RERE, CACNA1I, PTBP2, VGLL4, DHFR, DDX39B, C11orf68, CDCA4, SERPINB7, STX16, ATG4B,
MKS1, KAT8, KRABD2, GANAB, TNRC6A, C11orf71, PIH1D1, ANAPC2, TTLL12, TRIM9, HNRNPA2B1, HELQ, HOXA6, CRTAC1, GPN3, GPI, SH3BGRL3, ARHGAP19, IL4I1, SYT7, ITGB7, CIC, ARAP1, TIPIN, FCSK,
PTPN7, PODN, NCOR2, TM9SF1, NPLOC4, RPL23A, ADGRE2, CYSLTR2, CMSS1, POLE3, CTPS1, SH3TC1, RBM34, KRT18, RAB8B, EDEM1, OXTR, KIR3DL2, LRTM2, EMC3, CDCA8, FHDC1, ADAMTS9, TCF20, VPS13C,
PSMB5, NPL, CNKSR1, HUS1, TAX1BP3, CNTLN, SPRYD7, MAP7D2, DLG5, PARP11, HYOU1, CYBC1, DCAF13, USP5, SPSB3, ATF7, ABHD16A, BNIP3L, DGKA, WNT3, GLT8D1, SREBF2, DPH1, GSTZ1, ZNF621,
INMT-MINDY4, XTBD1, PTCRA, CDH22, GM2A, SYN1, ZNF442, FOXM1, ANAPC4, RETREG3, SLC12A2, KCNIP4, TSACC, GPR162, NRN1, L3HYPDH, BRD3, LIG1, BACH2, MGAT1, EXD3, URB1, TSHZ2, ICE2, SOCS6,
NEURL2, CLMN, MAP3K7, IFT122, STT3B, ASNS, TOX, CEP76, ZNF394, CD27, MEIKIN, TIMM10, BUD31, EIF2S2, ACSL1, ANXA11, SNAPC3, VRK1, SRRM3, SNX3, DPH3, ESCO1, ACOT9, ENSA, SRRM2,
GNA11, WSB1, NLRC5, HEY1, HHATL, D2HGDH, ACRBP, ZNF184, ATP6V1G3, NDUFS4, POLR3K, ZNF438, ZNF385A, ABCD1, CIP2A, TMEM248, SOCS5, PLPP4, ITIH2, RNF181, C1QTNF1, NET1, LRP10, RAB11FIP5, NOSTRIN,
EME2, PPP6R3, MPC1L, ORMDL2, MIOS, BANF2, USP37, DRC7, BOLA1, PWWP3A, SARNP, POLB, ATP10D, FANCC, AEN, FCRLB, PCLO, CPLANE2, SPIDR, DCSTAMP, RNF8, AKT1S1, NEDD4, TMEM184B, C8orf82,
KLHDC3, MDH1, BMPR2, IARS1, STK3, TSPYL1, PPP1R15B, UBE2E3, DELEC1, HOGA1, PTGIS, EML4, HYI, MOGAT2, HSD17B14, SCML1, ASNSD1, SKIC3, LRP2BP, GRM8, GEMIN4, PCMT1, ETF1, AZI2, HOXB7,
ERFL, RHOQ, TNFSF12, AKAP6, COPS7B, RSPH10B2, WEE1, ARL6IP6, CARNMT1, WDR45B, PLCH1, PAPOLA, PPP1R3D, MAP1S, CHMP3, UBR4, KMT2D, BEX4, FIBP, AP1M1, NXPE3, SCYL1, LRP1B, C1orf53, PEDS1,
GAS7, KDM5A, EHHADH, ZBTB46, XPR1, SLC25A42, ELN, SPATA1, ANKRD65, MPP2, VAMP7, TMEM102, WDR24, FTSJ3, LCA5, RIMBP2, EXOSC6, ANKRD28, CUTA, RSPH4A, CTHRC1, KCTD15, CCNB1, OAS1, THADA,
TRPV1, EIPR1, RDM1, C8orf33, LMO3, THOC5, C12orf57, STAT6, SUPT16H, CCDC154, FMNL1, PRPF39, ZNF608, DRC2, SMC3, EIF3M, CCDC7, MRNIP, PARD6A, CNNM2, RSU1, THAP2, EIF5A, TLN1, GCN1,
SERTAD3, EPN3, SPAG6, CBFA2T2, ANKRD12, MANSC1, ZNG1F, NOTCH4, RBPMS, GRK2, MBD1, IPMK, KCNJ11, EPRS1, CDK13, RASL11B, PTGER4, SGTB, CERT1, PARP6, TMEM208, SLTM, WDTC1, ODF4, CEACAM8,
UFSP2, RAI14, PCSK5, NCR2, MAN1B1, EP400, IFT140, ZNF805, PHF5A, STK31, TAF11, LTBP2, ESCO2, ATP5MC1, PRLR, DNAAF8, AGER, WDR1, SLCO2B1, DNAJB5, CARS1, CD8A, CLPTM1, SERBP1, RPL15,
DDX49, TRIM17, ERI2, SNX5, SUGT1, SCUBE3, SLC52A2, EMC6, CCL19, DROSHA, PCARE, ZNF33B, SP8, SLC6A15, CLSTN3, MUS81, GET1, C14orf93, DDX24, ZNF410, TET3, TMEM38A, TMEM127, RNF14, NUP50,
STRIP1, MTCH1, RBBP8NL, SMC4, H2AC11, ZNF444, TTC39B, ELOVL6, GLMP, REM1, LOC400499, WIPI1, STRADB, VLDLR, C6orf141, ZNF668, STK40, ABRA, TYW1, ALG6, BEST1, FIZ1, UTP4, EPN2, ANTXR2,
TOMM6, FHIP1B, GINS4, ARC, SLC6A18, MYH14, RASGEF1C, MYDGF, NFIC, NISCH, CENPBD1P, LHB, EI24, SLC22A7, SNTB2, LRRC53, SGF29, SLC38A12, SRP54, CACTIN, EXOSC7, LIME1, TCEA3, ISG20L2, NSD1,
RPL38, CNOT10, FASTKD2, SRPX, ZNF57, BTG3, SP3, NUP210, PPL, ZSCAN9, ZER1, NOL7, ANAPC16, TCEA1, OAZ3, OSGIN1, LCMT1, SMIM26, PHLDB2, GARS1, PI4K2A, CFAP36, URGCP, SPHK1, SIRT6,
PLEKHG6, CD2AP, PKD1L1, LDLRAD4, TLNRD1, CADM2, ZNF69, SLC22A4, DUOX1, DMAP1, SDS, PSMC4, TP53, MAT1A, TXNRD3, MRPL49, NPHP3, NAALADL1, ECSIT, NCOA2, TBX10, CCDC59, HSPA8, HOXA11, NOCT,
IRS1, MLEC, LCK, HNRNPL, OSM, HAL, MYO7A, P2RX6, BICDL2, TFB2M, CIZ1, UGDH, FRMD6, EIF1AD, BTBD8, OSBP2, SAMHD1, TRMT2A, IFI27L1, SELENOT, PFKM, CCDC9B, MCM10, CNBP, DHRS11,
AGPAT1, WDFY2, NAGA, AOAH, USP32, ZNF326, SNAP25, ZNF598, FZD5, ANKRD18A, PCBP1, AHSP, NAV1, HSCB, MAVS, PIP4K2C, PANK2, ZHX1, CDC27, PUS10, BZW2, UVRAG, OR52E6, FBXW2, ST6GALNAC6,
IDH3B, KRAS, SMARCC2, MAD1L1, RGL1, NFX1, ZBTB10, ZNF511, SRFBP1, ATP6V1A, ADSS2, KCNMA1, TBC1D10B, ARL16, CSNK2A3, FBXO24, MPI, ZNF490, PNCK, PRR15, PRKCZ, USP13, KRABD3, RPL7, PRMT2IP,
NOXO1, TBX3, LHX5, PCSK7, CNOT3, GFUS, RPS6KL1, UNC13B, ZNF316, RGP1, EFCAB5, SLC45A1, CBY1, NAA30, GHRHR, BICRA, EIF4H, ZNF274, PATL2, HIVEP1, GDPGP1, IL12RB2, HBS1L, HLA-DPB1, FBXL13,
MLXIP, TSSK6, LGALS1, STARD3NL, ABI3, DIP2C, SRP68, FGFR1, GPAA1, UBLCP1, CD2BP2, WWP2, BORCS7-ASMT, BIRC5, CENPW, CRELD1, GPAT4, TBCD, CELF4, PPIP5K2, PIP5K1C, C22orf23, SLC45A3, SAP30, HEMK2,
APOO, C15orf61, ARIH2, GAR1, VARS2, TMED4, FCRL5, DESI1, KCTD16, MUSK, POU3F1, DPP7, VAMP3, KIF1B, EID2B, PCMTD2, ATG3, SHISA4, E2F3, ZNF445, ISG20, TLDC2, SSH1, STRBP, SEC14L2,
SNCB, CDHR4, SLC25A5, RNMT, CENPA, CACNG8, NDUFS1, MRPL42, VPS13A, DPEP1, ELF2, TNNT3, CAPN3, ZNF776, TPP2, HAUS4, DUSP10, MATCAP1, ZNF266, PRPF6, DHRS7, METAP1D, MDH2, NACAD, ADD3,
SLC16A1, NTMT1, THAP5, FAAP24, CTTNBP2NL, CRTC1, COLGALT2, LYPD1, L3MBTL1, PES1, DVL1, FAM117A, IQCF5, ZC3H12A, TAF1, TTC7B, RRP1, RIN1, SMARCAD1, OVGP1, GASK1A, RECQL, AGTR1, LUC7L, ITPK1,
TMEM94, SLC25A35, AGR3, CENPK, RAB35, PLOD3, CCDC47, NSUN7, SH3BP2, METTL8, TMX2, EGR2, FASTKD5, SCN5A, SPATA20, SIVA1, ENDOV, CAPRIN2, RHOF, ATL3, LIN28B, BIN2, C1orf52, CCT8, PIP4P1,
WDR31, CELSR2, KCNA4, RRP7A, MAGOH, TBC1D9B, RUSC1, SHARPIN, GNA13, COX6C, C7orf25, DMAC2, CEMP1, TIMM29, C19orf38, LTBP1, AUTS2, GLB1L3, PFN2, DEF6, LDB3, PRSS23, NIM1K, CWF19L1, LGI3,
SREK1, MNMIP1, NCOA1, NDEL1, DDX17, ID1, MOV10, SEC61A1, RALGPS1, DLX1, MTTP, PIGL, SIRAL1, CDR2, GTPBP4, CHAF1A, SLC25A28, NSMF, THAP9, OXSM, RPL27A, RELT, ATP11C, PRCP, FGFR4,
RPL26, IGSF9B, CIAO1, DENND1B, ZNF713, B3GALNT2, NFIB, ATP11B, DSTYK, LGI4, UBE2G2, C5orf34, TFIP11, FAM89A, LSAMP, GLUL, CEP57, ARF1, ALKBH6, TTC7A, TGFBI, SLC35A4, MRPL47, ATP5F1B, CD7,
SPATA2, ZFP36L2, SLC35E4, USP42, KLHDC1, GTF2H1, PRMT5, SHC2, RPP30, GOLGA6L9, PDIA6, CACNA2D4, AIMP2, ZBED5, BRIP1, GNB2, ZNF555, ATXN7L1, COXFA4, UCK2, ZNF891, KCNN2, GABBR1, ABCA13, PPRC1,
CCNYL1, CHRNA3, PRKCG, RBFA, RFK, L3MBTL2, MICOS13, MEGF6, EVL, SERPINE2, CLCN6, NEURL4, R3HDM4, MEIS3, BMP4, RBBP7, KCNJ10, GPATCH4, TARS1, RBSN, KANSL1L, PTK2B, VEPH1, KCNAB1, DNM3,
PPBP, PPTC7, PTPN14, MTX1, ZNF320, LNP1, FABP5, METTL26, LYRM7, ING3, PIGO, TAF2, NDUFB3, HAPSTR1, GRHL2, ADAM22, NR0B2, BAIAP3, TMOD2, ZNF350, CD300E, RPL19, IRAK2, KRTAP9-6, GAMT,
MYO1H, ZNF692, ATP5PB, SF3B5, RPGRIP1L, FLI1, C16orf89, PRDM11, RPL9, SLC15A3, KANSL3, TMEM230, ARF4, IST1, PIGH, CCT3, CELF2, MMUT, DCAF16, ADIPOQ, GDF9, AXL, COQ2, SLC38A7, VMA12,
HEATR1, ATP6V0E1, NOL12, C21orf58, SLC22A23, ABAT, AP3D1, IGF2BP2, FN3K, ATP1B2, RELL2, C9orf72, ZMYM6, BSDC1, TCTN1, ORC3, FLOT1, SURF2, MVB12A, PRKAB1, TMC1, NOPCHAP1, ABHD12, PRR15L, MPPED2,
TDP1, ANO10, PCBP2, GIPR, KRTAP17-1, DAP3, MMAA, USE1, SRPK3, NOC2L, PLK5, QTRT1, RECQL5, FIS1, SP7, VPS4B, ZNF207, MRPL13, CCNI, TREX1, KNL1, TNS1, EIF3L, PRSS38, FCHSD1,
FKBP6, RBM5, LCE3A, C2orf68, TSPOAP1, EFCAB7, UNK, ZNF620, MKRN2, TMEM141, SPPL2A, ABT1, FSTL3, MAGOHB, ADAM15, BDH1, ABL2, CALM3, SNX16, NBPF12, UBA3, PIKFYVE, SMCO4, NUMB, MLH3,
RND3, CNNM3, JAG1, CDK12, MRFAP1L1, MYCBP2, CTBP2, CAMSAP1, CAPN15, ITSN1, GPD1L, RBM19, EXTL2, ALCAM, CRIPAK, ATF6B, AIFM1, NUDT22, ATP6V1C1, B2M, RASA3, PLAGL2, PPP3CC, FAM131A, BPTF,
MASTL, MPZ, ADAMTS17, ME3, CNOT2, MSTO1, PIERCE2, NRF1, SDK1, PDE1C, CCDC180, ZNF837, KIF23, STAT5A, ADCK5, TUSC2, RBM46, DCP1A, DCLRE1B, ZBTB7A, EDC4, HCCS, CXXC1, ALDH3A2, FBXL19,
RAD23A, OPCML, NSF, RALA, NAB2, HDHD3, DTNB, VSX2, SOCS1, CAPZB, GAL3ST2, ZNF701, PDHA2, PABPN1, SYT12, CAMSAP2, FASTKD4, COPB2, SPOCK3, BST2, CREB1, NDUFAF6, TESK1, EMC2, GBA2,
NIN, KIAA0586, SMAD7, ELAPOR2, TEX30, DNAH10, GLI1, SLC7A6, SIPA1L1, ARHGAP11A, AARS1, MT3, TTC33, GPANK1, DPH7, NOB1, ACAT2, MAGI2, ABCF2, SCARF1, VPS37C, PNMA8B, CDC42BPB, TIPARP, UBAP2,
MRPS28, NPC1, RPS8, DDX60L, CFDP1, JOSD1, MASP2, RAB24, COA6, NDUFC1, RPL13A, ZBTB1, ANKRD10, CDK19, SNX19, IRF3, EBAG9, FOXO6, ECM2, SIN3A, APBB1IP, SH3TC2, ZC3H12D, PTH1R, TBC1D20,
ZNF195, KIAA0232, LSM14B, TACO1, THSD7A, DNAJB2, SLC29A4, DCAF15, RPL5, BORCS7, OXER1, SUCLA2, ZZZ3, SLC16A5, HEATR5B, DNAJC25-GNG10, AKAP10, CMC1, SLC10A6, TELO2, MAP3K10, DNAL1, RCOR3, TARS3, UBB,
OFD1, YAE1, LIPE, HTRA2, ESYT3, DNAAF5, LRIF1, PLAG1, BCLAF1, VAMP8, NIPAL4, PICK1, RNF34, PCM1, KCNE1, TBL1XR1, FLNB, GJC3, CIRBP, CCDC74B, ALMS1, MACROD2, MTRR, MAB21L3, NEDD1,
LUC7L3, C1QBP, KIFC1, RUMY2, SENP5, SACM1L, TAFA2, CROT, CRACD, DAXX, WDSUB1, SLC5A1, DPYSL3, VPS37A, BRD1, COX5B, RBFOX1, PHIP, LRRFIP1, ATP6V1D, ZNF611, AP3B2, MPP3, MCOLN1, SNX14,
LMLN, GPR132, CMC2, EP300, GABRE, BAZ1B, RPIA, LIMS1, ATP6V1G2-DDX39B, TRBV2, PRSS33, NCBP1, MPHOSPH9, MYO18A, TJP2, DNAH11, C8G, GEMIN8, DEPDC7, IDH3G, SULF2, KATNAL1, JADE1, EMSY, DNAI3,
ANO1, IL17RB, SEZ6L, SNX30, C2orf42, BHLHE40, MTHFD1L, PPP5D1P, SNRPD3, SLC35B2, MST1, ENPP3, NFASC, PVALEF, TSTD2, COMMD3-BMI1, KCNK5, ENPP5, EEPD1, RAB7A, ALG1, TMEM86A, STN1, RAP1A, PCTP,
USP19, KDR, NRG3, BORCS8, TXNDC11, P3H4, PACSIN2, SESN1, LIN37, BTBD7, SAP18, PIGA, IP6K2, JADE2, SRXN1, RAB11FIP1, SLAIN1, QPCT, BRPF1, PIK3CA, TMEM161A, TRPS1, FKBP3, ZNF845, ZDHHC15,
TBC1D2, ZNF354B, MMADHC, ADRM1, LCP2, RETREG2, ASB2, ULK4, FXN, CRELD2, RUBCN, NDUFB5, FBLL1, ZG16B, IFT52, CCDC39, VASP, NSMCE2, ERGIC1, ENO1, FUBP3, CDC6, ANKRD16, DDX51, OGT,
PYGB, PEF1, CDHR5, CLP1, ABCB1, FRK, SMAGP, C17orf67, DNAH17, ATXN1L, HNRNPR, EEF1AKMT4, PRPF31, YJEFN3, ANKRD13D, ARMC6, WDR77, TOMM40L, PPM1J, SH2B1, ZBTB5, PUDP, SLC35A3, CLMB, ZBED6,
ZNF230, PCDH1, GOT1, TNRC6B, BRSK2, PDHA1, ZNF639, ANP32B, PI4K2B, KCNC4, RIMS3, ANKRD44, PRKCH, NTRK2, KRT15, CLDN23, CACNB2, GUCY1A2, CYB5D1, CDO1, SLITRK3, PAPLN, METTL3, UBFD1, TMEM106C,
CLK2, CDKN2A, H2AC20, KIAA1586, METTL21A, NDUFB10, ATP6V1F, IRF2, RNF115, GOLPH3L, FBXL15, MRS2, REPIN1, HES1, CRAT, C1orf56, SLC39A1, MT-ATP6, PANK3, LARP6, TBC1D5, UBE2J2, HIGD1A, GPR171, CACNG5,
GAPVD1, NFIA, FERMT3, POLN, GDF15, CAPN10, NPFF, ZNF783, EIF4B, FHOD1, PROM2, SETD2, USP20, TXLNB, ETFBKMT, VGLL3, CACNB4, RPL4, RNF111, ATP1A4, PCCB, SLCO4A1, CTSD, AVL9, CCAR1,
TESMIN, KRABD5, NSA2, FARP2, ITGBL1, HECTD1, RBMX2, TYK2, NCKIPSD, PLPP5, NYAP1, PBX3, SSB, ATP12A, PAH, DHX29, GOLGA4, DUS3L, FAM53B, ARHGAP11B, TMPRSS11D, ELP5, TAS2R8, TPP1, DRC4,
SLC30A1, CLLU1-AS1, SAMD11, CYP2E1, NAGK, UBAC1, TSPYL6, ZNF775, ERCC4, EPHA10, ZPBP2, PSME4, KLF10, MLPH, MAK, MYO18B, THBS4, ANAPC15, TAB2, PTPA, ILF2, DNMT1, DNLZ, NRG1, DPF1,
PDE12, STX16-NPEPL1, RIC3, DLC1, LARGE1, GAREM2, LYRM1, LIN52, ADRA1B, MFN2, LBHD1, PRKD2, LRRC8C, RPP38, BSG, ALG9, C19orf12, GLIS3, PRR4, CHD9, ESRP1, AHCTF1, TESC, KLHL35, STOML2,
NOX5, MRPL21, PTPN4, STEEP1, ZNF383, MYBPC3, TPRN, FOXO1, CHTF8, PJVK, ZP3, ACYP1, ALDH4A1, CCNY, ASXL1, FOXN1, PGD, NEK4, USP16, ARSG, ZNF236, RTN3, SEPTIN9, LDLR, FAM222A,
ADD1, PDHB, TMEM120B, ZBTB40, RAB11A, ILF3, TMEM63B, POR, GKAP1, MSANTD4, PNN, TBCK, ZNF695, E4F1, NR1H3, FGFR1OP2, AP2B1, TEAD4, SIRAL2, MATN4, POFUT1, ZCWPW2, L3MBTL3, RPS17, CDK6,
CAGE1, XPO5, IGLV3-1, CRLS1, ATMIN, SWI5, PPP1R3B, FAM111B, RPL6, TRIP10, HAS3, RNF5, RPP25L, CD70, CSPP1, FBLIM1, TBC1D17, RLF, KRTAP3-1, CNOT1, POLR2H, ITSN2, NUDCD3, NGRN, NR2E3,
COX16, LOXHD1, ANKRD42, TAF9, LMNB1, CCT4, ANGPTL2, VWA5B2, ERCC6, EEIG1, MOB3C, PRPH, RRAS, ZNF747, CEP89, ZNF486, USP51, HTT, CFAP298, PER1, ZBTB4, DIS3, PHAX, TRIM3, ZNF175,
SELENOI, KLF7, WDR35, BARX2, ANKRD11, ZNF808, TNXB, MIEF2, STARD10, GPR137, ZNF30, MOSPD2, UXT, CARTPT, TBC1D26, FBXO41, SLC12A9, ARHGAP9, MMP9, SMAP2, DCUN1D1, COQ4, CDC42SE2, TBX15, PTP4A3,
TMEM121, FHL2, TBL2, SLC35C1, GDAP1L1, EPHA6, ASTN1, CACNA1G, ZWILCH, STAM2, KMT2A, FBXO47, TNFRSF10A, MAN2A2, PDZK1IP1, IL5RA, EMG1, MAP3K6, ECE1, OBSL1, CTDSPL2, LRSAM1, RUFY2, PPP1R7, ENTPD3,
ABHD10, COMMD1, FBXL8, SEMA3E, TMEM196, TALDO1, ANKRD40CL, LAMTOR1, OPN4, RIF1, GRM6, SRF, CETN3, SPNS3, VANGL1, CHD7, RPS28, NUDCD2, PCSK4, SLC4A11, CYP2A6, IFITM3, PHF3, VSIG8, SEL1L2,
DPYSL2, SOHLH1, KRTAP12-3, DCAF17, ADAM19, RPN1, TGFB2, OR2I1, MIER2, ZNF219, WNT11, CABCOCO1, RAD51, AANAT, IGFN1, PNRC2, LTBP3, ADPGK, CREB3L1, MBTPS1, SH2D4A, DOP1B, EIF4G3, MT1G, PYM1,
CYRIB, ATAD5, INPP4B, LRRC3B, PTPN21, CLDN16, TMIGD2, NCOA5, CD300A, RPS16, PSPN, NLRC3, IFIH1, TTC1, GTF2H5, COLEC11, GRWD1, CS, MPHOSPH6, ALLC, HSDL2, HGD, GABPB2, SHMT2, IFI44L,
PHAF1, KLK8, PARP10, XPNPEP3, CCNT1, AFG3L2, KREMEN2, LRMDA, PIK3CB, HNRNPD, CASK, TLE6, PSMC2, AMIGO3, ZFP1, PPP2R3B, SMC1B, MGAT5B, ZNF487, H3C1, VHL, PDXP, BUB1, PSCA, RELCH,
MGAT5, NKAPD1, PIK3C3, DAP, CORO1C, GDF5, SP140L, TMEM39A, ALOX5, ZNF835, UCP2, ASPM, LOXL2, DAZAP2, OBSCN, TSC22D2, POGLUT2, ACVR1B, DPH2, HDAC11, PPHLN1, SMIM7, LAIR1, SPC24, SUSD4,
MCRIP1, LRRC66, C5orf22, GBF1, C9orf85, HADHA, ACAD11, OR3A2, DYRK1A, SNRNP40, GCGR, PTPN23, JPT1, TSLIG3C, DOK1, CD63, TMEM52, INTS11, CLUL1, CACNB3, TIMM17A, TOMM22, SP2, ARHGDIA, MS4A18,
TTBK1, MSLN, ORC1, CDC26, AP1S1, KALRN, TTC19, LMAN2, DCTN1, SASS6, LZTFL1, NELFE, MED23, FBXO34, POMK, ZNF493, EBP, CFAP46, BICRAL, GAB2, CLRN3, NME6, WDHD1, RAB4A, KAT5,
NFKBIZ, SLC5A6, KLHL12, ZDHHC23, SLC14A1, CFAP52, GLG1, CLDN7, DOCK3, PIK3R3, RPL24, XAF1, OGFOD2, NFATC4, HIP1R, SPPL3, PPP1R35, PYY, SLC7A7, GBP4, LIFR, KPNA2, ERF, SLMAP, SLC10A7,
COMMD9, IBTK, CFAP91, MAPK8, FBXW7, PCGF1, POLR1G, PRR19, KCND3, MARCHF6, TMEM256, ATP6V0A1, IPO13, MRC2, MYMX, PRKRA, DUSP1, TCTA, GREB1, FBXO32, STX2, RIBC1, SPTLC1, SIDT2, PCNT,
BRAP, IRF9, SMOC2, AKT2, RAB42, SLC35F5, SQSTM1, LMF2, OSBPL10, HRH2, CDC42SE1, ABHD3, HDAC6, SPAG17, CDC50A, NDRG2, ACAP3, ISL1, RNF44, SLC71A2, RMI2, ZPR1, PPP1R10, SPRED1, ADGRA1,
GNAO1, VARS1, BROX, THEMIS2, ELF4, PTOV1, BRWD1, RHOBTB2, BABAM1, TOP1, CENPX, DHCR7, ZFYVE27, NFE2L2, ZNF250, ZNF32, ABCB8, IDO2, DRD2, LONP1, PELI2, SHISA7, PNMA8C, TMEFF2, MIB1,
CPNE4, MAP4K5, DEPDC5, RACGAP1, GNB5, SLC25A10, TACC1, TNRC6C, RBM22, EEIG2, DONSON, ZSWIM3, AGL, HSD17B13, RTN4, TBXT, PLEKHA6, VPS52, PSD4, MLF2, ALDH6A1, OPN1LW, UPF3A, EYA2, METAP1,
RGS9BP, HMGB2, MRFAP1, FBXW9, HSPH1, TTLL11, PPIL1, RNASEH1, CHLSN, RFESD, ELL, NPEPL1, PPM1L, C3orf70, MED11, GALC, PDE4A, ZNF689, DBN1, FAM111A, UQCRC1, ZNHIT3, LRCH4, CASC3, NPPA,
RSPH10B, KAZALD1, GSTO2, EDARADD, GTPBP6, RIOK2, ATP2C2, C11orf98, FBXO9, ZGPAT, SDR39U1, TECPR1, CALR, LSM5, PRR16, MRPS35, TOLLIP, ACACA, CAV1, ANKRA2, DDIT4, YWHAB, TRIB1, HMCN2, COX4I1,
CD22, YPEL5, RASSF6, KIFBP, ATXN7L3, KBTBD3, TMED9, INTS6, GNPTAB, C1orf94, TSPAN31, CLPX, MYH9, ASB8, NARS2, RTL8A, CLDN12, TCF7L1, RPL22L1, ZNF286A, EMID1, IGLV1-36, ZNF581, IQSEC1, TMEM263,
ROBO4, CARD10, PALD1, ARFIP1, NPDC1, RILP, YTHDF1, TCERG1, HEATR5A, MOV10L1, FAM174A, SLC39A10, SCNN1D, JAGN1, OPTC, TBX2, PAK2, ZDHHC24, GRIPAP1, PBRM1, RAB4B, VPS29, NFKBIB, SEMA6C, HM13,
HEMK1, OSGIN2, BARD1, TMPRSS3, GRID1, IGDCC4, ATP2B4, TMEM232, STAB1, KRT40, PHGDH, MCHR1, SERPINH1, NUP37, SQOR, APLF, WNT10A, ZBTB48, DNM1L, PIERCE1, FKBP10, RPS10-NUDT3, JAK1, MRGPRG, ACP1,
TRIP13, EFHD2, SKIDA1, TBC1D8B, PRRG2, LIMA1, FASTKD3, LRIG3, CDK5RAP1, KMT2E, FANK1, CCDC85B, DMXL2, HSPA12A, ZNF791, INSIG2, SMAD3, PSMD3, SLC1A5, TRBV4-2, SLC25A32, GPRIN2, COMMD5, CDC25A, SIRT4,
NT5C2, ATP8A1, STARD3, CIB1, CELSR1, ATP7B, KIF3A, PLEKHG1, PFAS, ZSWIM1, MEF2C, SH2D2A, TMEM217, SLC25A16, FBXL6, TEX36, ODAD1, PDCD10, ACTN3, IL17B, TRIM14, DACH1, UNC5B, PAK4, EXOSC2,
ECT2, TAF4B, NOVA1, ADRA2B, CDC42EP2, IMP4, ALDH2, SSUH2, ZNF436, PKIB, RBM8A, SMG7, CCDC77, GLA, SEMA4D, TOMM20, FADS3, PRMT6, MYH3, ZNHIT2, SPAST, PILRB, FOXK1, ZNF382, CNOT7,
PINK1, TBC1D13, COX19, ZBTB22, ZNF691, ADCY1, MAP3K13, FBF1, CORO2A, HLA-DOA, MRPL20, TIMM22, PDLIM7, SAG, ABCB6, DLST, REC8, IL1B, NPHP4, NKX3-1, DEDD, PTP4A2, CIPC, ALG12, ZBTB3,
RPS27, ZDHHC8, SLC41A3, DBT, TSKU, CRIP2, ZNRD2, PRPSAP1, WDR45, SLC35E1, AGPAT5, ROGDI, NPAS3, ADCY6, SLC33A1, TMEM179, CDH17, DNAH10OS, RELL1, PACRGL, ZFX, RNF227, NEURL1, RPN2, TNS4,
MCCC2, SERPINB8, CBX5, DRAP1, ANKRD23, RFX1, CSNK1E, UBXN6, U2AF1L4, IMMP1L, RNF141, ASIC1, WDR62, STXBP3, MYLIP, PEX5L, FTCDNL1, TSGA10, ADGRG1, DDX11, AP2M1, TYMS, CYBRD1, TCN2, NUDCD1,
CIAO2B, PLLP, SF3A3, INSL6, HYCC1, SNX17, IFFO1, INF2, LTBR, XAB2, WDR13, EPHB4, GLI3, CDC73, CYTIP, MRRF, DLG1, RAMP3, MRI1, RB1CC1, SPRING, SPIRE2, RABGAP1, EFR3A, CCDC127,
MYO19, ACTMAP, POLDIP3, ARRDC3, ZNF670, MBOAT4, ATP5PF, IRX2-DT, EOGT, HAGHL, CSNK1D, HOOK1, SNU13, CHCHD4, TNFSF14, C3orf38, CDCA2, LDHB, ANKRD52, ELOVL4, ZCCHC8, ASPHD2, EHMT1, MED16, C4orf46,
NARF, ITGAM, RABEP2, CD276, IGF2R, G6PC3, MICAL3, SPG7, KANSL1, UBE2F, FANCI, TBCC, EIF5A2, SLIT1, RMI1, PRMT7, SHLD2, LIPT1, FADD, CISH, SDHAF3, CKAP5, JPT2, STARD9, SF3B2,
FBXO36, XPC, TEDC2, ARHGEF10L, KDM5C, SKP2, ANGPT4, HNF4G, ACTR8, CAND1, MRE11, FAM124A, DNASE1, CFAP418, MAPK10, STX17, PHF20L1, MED31, GRIN2A, SPACA6, CFAP107, H2AZ1, PUSL1, POLH, GSS,
EDN2, GSR, TRIM5, DHX36, CAP2, CFAP221, RAB32, POLM, ZC3H6, DXO, SYTL2, CCDC30, ERCC6L, KYAT1, NKAIN4, TRAPPC4, HDHD5, SFT2D3, PTCD1, GPBP1, MRPL14, MALRD1, HDAC4, CCN3, DPY19L3,
UBQLN1, MRGBP, METTL18, ZNF654, ABHD18, ZNF764, EXOSC5, GOLIM4, LRP3, NSRP1, PIM1, SAMD8, ZNF525, IGLV2-23, CNNM4, ICAM5, NKX6-1, RAB21, ATN1, ADCY5, XRCC5, SRC, HECTD4, ATP5MF-PTCD1, VWA7,
MEPCE, ANKS3, MAP2K6, ACAD10, DUSP16, TMEM121B, BTF3, TXNDC16, UPK3BL1, HLF, DERL2, SORBS3, DNTTIP1, ST3GAL4, KLC1, CP, UBALD2, SYNJ2BP-COX16, AP3B1, DMGDH, CPSF2, NOL3, BMPER, MTSS2, ZBED8L,
REXO2, LRRC42, NRBP1, FPR2, ARL13B, FOXRED1, DDX39A, NBN, IER5, EOLA1, SLC35A5, PCDHGA5, TEP1, DUSP22, CAMK1D, DDX3X, MROH8, DDX18, TUT1, GCKR, NIP7, SAT2, TRPM7, AK2, AMN,
ENPP1, VMAC, ABCB11, WAPL, PCGF3, UPF1, RUVBL2, NGLY1, TOB2, SYT6, ATM, TIPRL, INIP, DNAJB9, SNTB1, SLC16A7, ADGRA3, APEH, RIC8A, NFS1, GPR139, NDUFA13, B4GALT4, ZNG1B, TCF12,
GART, LMTK1, MTRNR2L1, GMDS, EHBP1, EME1, DHRS7B, NT5C, MIMS1, HOXA10, ZNF25, FAM133B, CXCL5, DNAL4, NDOR1, MT-ND5, ZFPM1, TST, SUDS3, MUCL3, PXYLP1, JKAMP, BMP1, SH3BP5, AP1G2,
CCDC141, HDAC3, SOWAHC, GTSF1, PRR32, GABARAP, AKR7A2, WNT7B, GGT5, PRSS8, GLDN, RABGEF1, IL12RB1, RCOR2, SLC35F3, ZNF597, BIVM, PYURF, CD9, LRRC49, SEC61B, EXOC4, CLTB, BAG1, PCK1,
OTULIN, TRIQK, ARID1A, SIRT5, WBP11, N4BP2L2, CEBPB, FEM1B, RBAK-RBAKDN, MYPOP, FCMR, RAB22A, CDC23, ME2, ASCC2, SLX4, ZBTB24, ALDH1L2, UBE2D3, NFYC, ADAMTSL4, MAPK7, RFNG, PRKAR2A, CHDH,
ZNF37A, DENND4B, POLG, SFTPC, NPW, METTL17, DDX56, HSF2, DDX21, MYL5, MDM4, CATSPER4, SLF2, CENPO, CA10, FAF1, PMF1, MPND, TPCN2, RTRAF, BLVRB, BTN3A2, RBM3, RNF168, FILIP1L,
RAB30, RSL1D1, ESYT2, UGT8, S100A10, DMAC2L, FNIP2, AFDN, IREB2, CCND2, IGF2BP3, MAG, CHRNA4, AHRR, EIF3D, MBTPS2, GGPS1, DDX19B, PKM, RANBP3, APRT, DIABLO, SMARCA2, SAXO4, PACSIN1,
HJURP, MTERF4, PNLIPRP1, RSL24D1, ASIC2, COLGALT1, DCAF7, CABLES1, ADAMTS10, GMFB, SCLY, GNPAT, TRMT5, CCNE2, CDC20, ZNF331, MTG1, CACNA1F, CTDSP2, ARL6IP5, AHI1, PRMT3, EEF1AKMT3, MXRA7, PHYKPL,
OSER1, ASF1B, FAM168B, FOXN2, GRPEL1, FLAD1, RNF114, PIK3C2B, GOLGB1, ARHGEF7, RHOT1, POFUT4, PNPT1, HSPA9, HS3ST5, C1orf74, ZNF567, TM9SF2, CYB5R5, TMEM223, SCGB1D1, ARID2, C20orf144, CYB5R3, MRPL41,
MMP2, INPPL1, RPH3A, ARMC1, TRPC1, RPL36, SLC25A36, MRM3, NAA40, SYDE2, CHKB-CPT1B, DDB2, EPB41L4B, EEF1A1, RAPGEF3, COL7A1, DAPK3, ARL3, PRSS51, ZNF554, ARL4A, ACSS2, MAST3, FAM180A, IRAK4,
ARFGEF2, DPP9, NUP58, TRMT1, NDRG3, LMBRD1, ATP8B2, AMDHD2, TAFAZZIN, LETM2, HPSE, STAMBP, DDC, NT5DC3, LSM2, TCEAL4, FAM53C, ADAMTS16, DGKD, GPR61, ZDHHC17, ATXN10, RNASEH2B, MRPL54, PAPSS1,
MAP3K7CL, GMPR, SBNO2, TM4SF20, ELAC2, MIS12, GADD45G, MRPS25, ADCY7, COMT, BAG5, MYO1G, GRM4, CENPQ, FBXO16, ATP5MJ, HOMER3, RFFL, CDKN2D, CDC37, PSMA2, VPS39, KLF5, SPSB4, RBX1

Transcription factor: CLOCK (clock circadian regulator)
